Organism: Mus musculus
Source: Rat Genome Database disease ontology annotations
Evidence codes: IAGP association of genotype and phenotype; ISO sequence orthology

Genes annotated directly (1):
- Stub1 (STIP1 homology and U-Box containing protein 1): IAGP from MouseDO; ISO from OMIM; ISO from ClinVar PMID:10330192

Disease: autosomal recessive spinocerebellar ataxia 16
An autosomal recessive cerebellar ataxia that is characterized by truncal and limb ataxia resulting in gait instability and that has material basis in homozygous or compound heterozygous mutation in the STUB1 gene on chromosome 16p13.
Identifier: DOID:0080029
Synonyms: SCAR16
Parent terms: is a autosomal recessive cerebellar ataxia
